SKBR3
Homo sapiens, Harmonizome dataset CCLE Cell Line Gene Expression Profiles

Human breast adenocarcinoma cell line; established from a caucasian female 43 years old. Morphology: epithelial-like. (BRENDA Tissue and Enzyme Source Ontology, BTO_0002419)

Set type: cell line
Association: gene-cell line associations by differential expression of gene across cell lines
Measurement: gene expression by microarray

High expression (509):
PP14571, MMEL1, UBOX5, ADORA2A, GSDMB, ACAA1, TP53INP2, RNF114, GORASP1, MYD88, CAMK2G, DECR1, OTOR, SUSD2, LOC100506358, GCC1, SOX13, LACTB2, ZSWIM1, NDRG3, IPPK, MGC27345, BCAS1, NBN, MRPS28,
TFAP2C, TRIL, GALNT17, RPS24, GARRE1, SLC9A8, DERL1, PEX2, DIO1, PAK6-AS1, GDPD3, TTC36, MRPL13, C3orf70, IMPDH1, ZC2HC1A, FAM110A, C8orf76, TMEM63A, CDK12, RAB5C, TRMT10A, MRPS16, SYT15, ZNF800,
N4BP3, TGFB3, GOSR1, ZG16, FBXL20, LOC100506497, PRSS27, SERHL2, ARFIP2, USP36, CANT1, TMEM165, ZNF704, AAR2, POLDIP2, PGM5, ARFGEF2, LMTK3, NANS, ATP5MF, WIPF2, TTC21A, SPATA2, BLTP2, RIPK3,
VSTM2L, AP3M1, GFER, PPP1R37, GRHL1, MB, NDUFB9, NT5C3B, KIAA1210, LGALS3BP, KCNC4, KRT24, DHRS2, SLC15A1, TMPRSS13, LYPD3, CDC6, MED1, HDAC11, TGFBR1, RDH13, CASC3, MRPL24, ZHX1, NFYB,
TRIM3, ZMIZ1, HID1, PRXL2B, MYLK3, SIGLEC6, TK1, BLOC1S3, OXSR1, MSL1, COMTD1, MED24, DSCAM-AS1, RPGRIP1, PPFIA3, ATAD2, ZFYVE19, SCO2, C17orf58, TRIM47, NTAQ1, SLC39A1, MAB21L4, CLN3, PRRT3,
AP5S1, TRPM4, CBX2, ERAL1, RMDN1, TAF2, TMEM70, EIF4EBP2, S100A14, SLC5A6, CSTF1, PXMP4, VTCN1, IBA57, NUFIP2, PRKCD, PREX1, PLBD2, GJA5, GRIK1-AS2, RALGAPB, CHCHD1, SRARP, ALDH4A1, KLHDC10,
OSGIN2, SEMA3F, SRD5A3, VAPB, RHOV, ST7-AS2, RND1, LOC100505664, EFR3B, ATP6V1F, LANCL1, TINCR, TYW2, DCXR, RHOB, RAB9BP1, PCYT2, C2CD2, SELENBP1, DLX3, ACP2, CYP4Z1, TPD52, WASL, TBATA,
MACROD1, UQCC1, PLEKHF1, ACOT8, TACC2, TDRD1, DHRS13, TAOK1, PLAC4, NDST2, PLEKHB2, UNC93B1, PLEKHA8, ARRDC1, PWWP2B, CPTP, CAPN13, LINC00294, RAB25, TBL2, MKLN1, GRAMD2A, TMEM79, SLC35A4, EIF3H,
PSMD3, GLIPR1L1, UBQLNL, TH, PKP3, PUSL1, CCDC137, TBC1D31, NVL, MAGIX, NKIRAS2, MOCS3, DNAI1, ADCY6, EMP2, CGA, CYB561, INPP5J, CSRNP1, HILPDA, DNAJC30, HOXC13, VMA12, CREB3L4, GPC5,
TPRN, RPS6KA5, STARD3, CBR3-AS1, SCIN, LENG9, BMP7, CACNB1, RABEP2, ABCC11, MEPCE, CASZ1, CPNE3, PPP1R3D, SND1-IT1, RAB20, EFHD1, IVD, ACOT6, RARA, ACOT4, ACTA1, PPP1R35, TSPAN15, MDH2,
YTHDF1, ARF5, CYP4F8, PLXNB2, CNOT12, ESRRA, GM2A, OVOL1, DNAJC7, ATP6V1B1, PBX1, RAB15, CXXC5, MROH6, DLD, CDK13, ATP6V0A4, PILRB, CRACR2B, TP53RK, CGREF1, SUPT6H, SH3GL1P2, UQCC3, CYP4Z2P,
RSPO4, DSCC1, DSTN, VPS37C, TYW1, CX3CR1, SLC25A10, ARHGAP10, SYNE4, ERBB2, PKMYT1, GMPPB, RAB22A, ATP2A3, TMC6, INHA, NDUFB10, TLCD1, PIM3, PIGU, MIEN1, PPT1, S100A16, PSMA5, SCGB2A2,
CCDC47, GHDC, ZNF710, ZG16B, BCAM, FASN, TTC39A, PEX11A, DYNLRB1, PIK3R3, PIGS, VIPR1, TTC9, SYNGR2, CBX8, ZNFX1, SEC24C, ENGASE, CRNKL1, CARMIL1, DGKZ, BPIFA4P, TRPS1, P2RY6, DLG5,
TMEM65, RBM28, NSMCE2, INHBB, EML3, BPTF, SLC35H1, KRT4, SEC23B, GRB7, RTN2, OCLM, TMEM184A, POR, HK1, TERF1, PGAP3, IVL, RABIF, CHCHD4, ORMDL3, DNAJB12, ZNF750, DDRGK1, CLEC3A,
WWP1, NRAD1, GPD1L, APOF, TRIM11, CMAHP, TBC1D30, DNAAF1, ST7, LRFN2, ZNF341, PTPN21, PDCD6IP, ATP6V1G1, FAM225A, SREBF1, ANKRD13B, WASHC5, FBXL18, SUOX, LOC150051, TMEM132A, TGM1, PDE8B, GPRIN2,
ABCC5, MRPL12, RIIAD1, ZNRF2, DOP1B, NDUFA2, TNFAIP1, CPS1-IT1, POP7, TMBIM4, STARD10, GALNT18, JPH1, TSTD1, ELF3, ARHGAP35, NDST1, P3H4, SND1, NSRP1, CRYGA, ENDOU, RGL2, CACNA1D, AGXT,
SPNS2, UBE2W, LOC100507443, MFAP3L, CLUH, C1orf159, COMT, TBX4, ABCC12, SPTBN2, CTNNA1, PARL, CNNM4, TEAD4, ABCA12, CRCP, NCCRP1, AURKAIP1, ALG14, TYSND1, S100A8, RNF139, STAT3, SCAND1, SSMEM1,
FRMD8, WWC2, GLYATL2, IDH3B, FAM91A1, CMTM8, ITPK1-AS1, CSH1, STRA13, LOC146513, IL12A, ETNK2, LDHD, GGCT, SMARCE1, IGSF3, PRR15, OLAH, SLC1A6, SPDEF, RAB3D, RAE1, ALDH3B2, NAPRT, A2ML1,
CEACAM3, CSF1R, ITPA, LOC400620, MRPS22, PLA2G2A, COX14, CPS1, IGSF5, PTPN23, GALNT10, CDS2, PPP2R5A, NRDE2, RNF213, ZBTB10, NUDT22, POLR3A, DCAF4, GRIN2B, MAFK, UTP23, SLC49A3, LIN37, NDUFA5,
ZNF552, HECTD3, VEGFB, LOC100271832, MVK, IRF2BP1, FBXO24, ICMT, VAMP8, TIMM10, AHDC1, EIF2B5, NANOS1, CDR2L, VGLL1, TRAF2, ABCD1, CLMN, DUSP8, DNAJC5, TRPV6, CAPS, OR2H2, CIAO3, JMJD4,
HYAL1, CALM1, HSD17B1, SLC44A2, P2RY2, EDN2, PGP, TSEN54, PROM2

Low expression (237):
MTERF3, PLEKHM3, COLQ, VIRMA, INTS8, NISCH, MGAT2, LOC100507557, DDX52, CFAP418, EMC2, MTRFR, USP6, USP32, LINC00851, WFDC12, NEFL, POLR3GL, SYNRG, PHF19, RFC1, ZBTB18, EID2B, FSCN2, EIF3E,
ARL6IP6, FKBP7, NLRP10, DPYSL2, LINC01553, PRIMPOL, TPPP, CTNNAL1, SMYD3, PTDSS1, IMPA1, SPOP, CR1L, RILPL2, CDC27, ZNF275, RAD54B, GPR143, FRMD5, GABARAPL2, DZIP3, DENR, TAFA2, SLC12A7, RBM12B,
SMG8, MAPRE2, FNDC11, ZNF230, SLC9A6, PRPS2, KRT77, GALNT2, WDR82, MAP4K4, HIPK2, ACMSD, BICD1, WDR97, UQCRB, SDHAF4, ACO1, FTL, DPY19L1, DPY19L4, DIABLO, ARL13B, ISCU, NIPA1, LOC100128374,
PDGFRA, CORO1C, EME1, ZNF30, SUPT3H, ZNF91, FXYD7, PDP1, QDPR, TANGO6, AGPS, RASSF3, RPP30, ABCC4, MRPS23, BNIP3L, NLRP11, APPBP2, EXOG, SH2B3, TMEM35B, ARID5A, ASB16-AS1, NSMAF, BRDT,
SLC25A20, OCIAD1, AAA1, KANSL1L, TGFB1, TTC22, TSLP, ZNF32-AS3, TUBA1A, NXN, SLC16A1, CH25H, TBC1D22A, PRKAB1, STAR, EBI3, RARS2, AMN1, ACTG1, THYN1, LOC100506557, MED13, B3GNT9, PHYH, CFDP1,
ANAPC13, SSH1, TLCD3A, TMX4, KIF6, LYSMD2, SMCO1, CARD11, LOC100289098, CNTRL, HSDL1, ECHDC1, EOGT, SNF8, PIP4K2B, TRIAP1, BOD1L1, FLT4, DCAF16, METTL21A, SLF2, SRR, LAMC1, ZNF23, PCDHGC3,
FAM229B, STX2, TTYH3, P3H1, CSMD3, ZSCAN30, NUP42, SNX11, KLHL2, AKR1B1, TRIM37, CWC25, CEMIP, OXCT1, ZNF430, SLC7A6OS, PI4K2A, ITIH4, UBE2Z, SAMD13, TTBK2, CRIPAK, NME4, GBX2, CCDC82,
ST3GAL3, NMBR, TCF12, C5orf15, OOEP, RNF34, OTULIN, TAGLN3, COQ5, C5AR1, RORB, LOC100505912, SLC23A3, TVP23C, IFNGR2, STXBP4, ABR, TNPO3, GPR62, NPY, CYP4V2, SEPTIN4, CIAO2B, FADS1, ZSWIM6,
AZU1, MILR1, PKD2, BAP1, NOTCH4, AMT, ZNF763, STPG4, RSPO3, ZBTB20, PGLYRP1, MSX1, LINC02877, PANX2, BBX, TRAF5, LYZL6, ZNF25, TMUB2, ZCCHC4, RAD51C, SLC12A6, IST1, SLC47A1, PDZD8,
SGK1, ITGA6, CELA1, EXTL2, COX11, SLC17A1, AARSD1, GNB5, IPCEF1, GGNBP2, ZNF570, CAPS2
